GO term: proximal neuron projection
Species: Mus musculus
Database: Gene Ontology annotations
Description: The portion of an axon or dendrite that is close to the neuronal cell body.
Identifier: GO:1990769
Parent terms: is a neuron projection
Aspect: cellular component
Evidence codes: IDA direct assay; IMP mutant phenotype; ISO sequence orthology

Genes annotated directly (5):
- Gjc2 (gap junction protein, gamma 2): located in, ISO
- Map2 (microtubule-associated protein 2): located in, IDA (part of hippocampal neuron; part of sensory neuron of dorsal root ganglion) PMID:28426968; ISO
- Ptger3 (prostaglandin E receptor 3 (subtype EP3)): located in, ISO
- Syt5 (synaptotagmin V): located in, IDA PMID:15197251
- Trim46 (tripartite motif-containing 46): located in, IMP PMID:26671463
